microRNA set: RPL36
Species: Homo sapiens
Database: miEAA, NPInter mature

microRNAs (25):
- hsa-miR-141-3p
- hsa-miR-26b-3p
- hsa-miR-1306-3p
- hsa-miR-31-5p
- hsa-miR-1249-3p
- hsa-miR-670-3p
- hsa-miR-744-3p
- hsa-miR-4270
- hsa-miR-502-5p
- hsa-miR-188-3p
- hsa-miR-33a-3p
- hsa-miR-665
- hsa-miR-205-3p
- hsa-miR-423-5p
- hsa-miR-362-5p
- hsa-miR-33b-3p
- hsa-miR-186-3p
- hsa-miR-200a-5p
- hsa-miR-6866-3p
- hsa-miR-487b-3p
- hsa-miR-24-2-5p
- hsa-miR-329-3p
- hsa-miR-615-3p
- hsa-miR-874-3p
- hsa-miR-193b-3p
